CDT1 (chromatin licensing and DNA replication factor 1)
Homo sapiens, ChIP-Atlas target genes

Method: ChIP-seq peaks within 1 kb of the transcription start site, averaged over public experiments; at most 1,000 genes are listed

Genes ranked by mean peak score (1000):
MTRNR2L2 MTRNR2L8 LCK OXR1 PTP4A2 DLGAP3 THOC3 C3orf70 CAMK1 PRKAG3 NBPF1 TDRD12 SHISAL2A EFCAB13 CPN2 GMPPA ATP1A2 GUK1 SIGLEC1 PTPRU ANKRD35 IGSF21 EYA3 ZNF300 YLPM1
ADGRB1 NAP1L5 DPY19L4 PTAFR ADD3 SLC25A12 PTGIS FAM135B FGD3 FAM117A TMEM119 MYL3 WDR53 FBXO45 SYDE2 IQSEC3 GRB10 ZNF239 SPSB1 PSCA ALOX15B IQCF5 DPP10 RBSN LHFPL4
SORCS1 TNFSF8 UBE2QL1 FAM228B SFXN5 SPMAP1 SULT2B1 LRRC42 IFT25 FAM168A SULF1 DPP8 MEF2B TMEM91 ZNF565 ACTN4 TMEM89 USP49 EEF1AKMT2 DCUN1D4 ZNF331 NXPH2 ARHGAP22 ARFGEF1 TMEM178A
DEDD ARPP21 FANK1 SIDT1 NCSTN COPA EPHA4 MMP16 ARHGEF15 BTRC ODAD1 ABAT CALHM1 LYPD5 DNAJB8 NFASC CERKL SYNE3 TMEM217 TBC1D22B ITGB2 TAGLN3 SYNC EXOC6 LRIG1
TMEM62 NPHP1 IL7 ACTR3C TLK1 TAL1 CPE SPACA3 C2CD2 IPO9 MCMDC2 ARHGAP39 NPTN KLHL26 SNX16 KAT6B TNIP2 SPATC1L DNAJC27 PLEC RUNX1T1 F7 RASGRF2 NHSL3 FAM178B
BLOC1S2 CR1L FZD6 KCNQ4 IQSEC1 HK1 SLAIN2 RAB7B ATP2C2 CHMP5 BAG1 ADAMTS20 PLPPR2 SRD5A2 CPOX DNAJC10 CTF1 ZNF146 TTC36 TMEM25 PSKH2 LMO1 EIF4E3 MEF2C PPP1R1B
MISO1 WDR37 MAST2 GRIN2B ILRUN CMTM1 RNF150 ASIC2 DUX4 TMEM64 POTEH ERFL PSMB6 PGLYRP4 KRTAP10-1 CCNA2 FAM24B ANKRD36B SAXO2 EFL1 NMNAT2 DLL3 HIF3A SYT13 PTDSS1
DUSP26 CALB1 CEP15 RNF32 PPARGC1B TROAP SPAG9 SYT3 RTN4 ZNF264 LRRCC1 FILIP1L ADAR CELF6 MESD VAMP4 COX8C ACVR1C PTK2B DLG4 CUX2 UBAP2L LTAP1 CADM3 PDE1B
DUSP11 EGFLAM RAB3B ANKRD36 UPF2 SF3B6 GCKR TSEN2 SCARB1 NDUFAF6 PLK5 UNC79 MTF2 MEGF10 LIM2 BCAS3 ZBTB18 H1-7 DIXDC1 MGLL RNF175 UBE2E2 PPP1R12A FSIP2 PPP2R5E
MPC2 DCAF6 PKIA FREM1 ERRFI1 PTPRN IRAK3 CTSC MARVELD3 ZNF732 DYNLRB2 DNAJC3 GCSAM ERICH5 TEX12 MOXD1 CSRNP1 CTAGE6 ATP1A3 CFAP92 STRBP STK38L ERLIN1 OTULIN NIPAL2
ZSCAN20 ATOX1 VEZF1 GDAP1 EFR3A RAB37 AARD JRKL CCDC82 ZNG1E CD68 C1QTNF2 CLDN10 WBP1L MAP10 KIF4B FAM184B NBN IL6ST IRGM CRISPLD1 AHCYL1 TMPRSS12 PCTP MTRR
FASTKD3 COL4A4 COL4A3 TIAM1 SLC5A1 ABLIM1 TLR2 CERS3 PRMT2 PDE4DIP H3-3B QTGAL ARL6 NIPAL4 KBTBD7 ZNF654 THY1 PAG1 EPB41L1 CGGBP1 PRPF38B MGAT4D BRINP1 EYA1 ANKRD36C
GPRIN3 DOCK2 CIPC OR10K1 OXGR1 PRELID2 HLA-DPA1 EXO5 MTCH1 GPAM MKS1 ABCG2 HSF2 CDKL2 SHOC1 RAD54B CD46 ARHGEF37 PCP4L1 NECAB1 RAP1GAP2 PDXDC1 FBXW2 ARSG SRSF1
PITRM1 MTERF3 DEPTOR AMPD3 SAP30L FAM90A1 CTAGE15 VWA2 SOX5 SLC25A32 MRPS7 GGA3 DCAF13 ZNF829 ZNF568 POU5F1B LMCD1 GSTO1 FYN FGR ZBTB40 MOV10 MARK1 IGSF9 MAL2
LVRN GPX3 CTHRC1 HIGD1A ROPN1L PKN2 MPPED2 UGT3A1 UBLCP1 MPHOSPH6 IGF2BP1 ENPEP CUTC COX15 AHI1 GRID1 GPHRA ANKRD18B SCN9A RGPD6 ARHGEF5 PGF OR10H1 CCNJL APPBP2
ABCD3 PREX2 PEX2 C16orf46 SYNPR SOX30 CPT2 C5orf58 TRPM3 TOM1L1 SARS1 CPNE1 ANKRD46 CCZ1B C10orf53 ADAMTS12 TMX4 SAXO1 PAX2 ITIH5 EPS8 DPP6 RAMP3 MTFR1L KAZALD1
HTR4 FGD2 DEPDC1 ADRB2 TOPAZ1 SGK3 NUFIP2 TIFA TBC1D30 PRMT9 FBXO4 EBAG9 C21orf91 ENPP2 CPLX2 CCDC187 C5orf15 ATP6V1C1 SFR1 LRRC59 RALYL TPH1 SYBU STRIP1 SEC31B
LUC7L3 H3Y2 CHMP4C AK5 RGS8 KCTD16 KCNH1 ARSA NXNL2 ZNF804B ZNF451 PAQR8 DLEC1 TREML2 TDRKH STK32A PPP1R42 KHDRBS2 ANXA4 EDC3 RGS22 CDKL1 ADAMTS18 ZNF177 SPTBN4
GRAMD1B UQCRFS1 PRLR ZNF622 ZFYVE9 SNPH SDC2 PCNX2 FH ENTREP3 ERBB4 DSCC1 YIPF5 RIPK2 RHEX KRT3 KCNJ2 IQUB CCL19 SPMIP5 BTG3 TCOF1 DENND2B ZNF761 GEM
CR1 CFAP91 TTC12 SDHD INTS8 HECW1 CXCL5 TDRD6 MOB3B LOC107984974 DNAH8 SVEP1 PALM2AKAP2 CRYGD CELF2 SLC9B2 PAPOLB ATP9A TSPYL5 MLYCD LRIF1 COPZ2 CA3 ABRA ZMYM1
PIK3R3 LRRC34 ZFAND1 SDCBP2 RARB CADPS TATDN1 NDUFB9 GBP5 USP33 SLC36A1 MOGAT1 LPCAT3 UBQLN1 TRIM68 PTPN20 PGM2 CCDC69 AMACR SPAG1 RAB6D PSMD5 PLCL1 IDH1 GJD2
CNPY1 C8orf88 PTPRO PLPP4 MRTFB INPP5F CIBAR1 APCDD1 STAMBPL1 CTAGE9 CROT COX6C THUMPD3 STIMATE-MUSTN1 STIMATE SLC30A8 SHD NPY4R COXFA4 MCMBP LRRC37A3 FAM237B TRPC3 NME2 KLF7
DECR1 DDX25 CLK4 CAPRIN2 ABT1 ABI1 ZKSCAN4 SSH2 NKAPL EIF3A C5orf52 YPEL2 PLEKHF2 HEXA FBXW4 CDH18 CASP7 C8orf76 TNFRSF11B THSD7B NOTCH2 LRRC57 HAUS2 H3Y1 FBXO46
COLEC10 SPO11 SFXN1 RAB6C PIWIL2 PIK3R1 MRPL58 MAP3K20 DSE DIRAS3 CMBL ZNF233 ZFP2 UPB1 TBC1D31 POTEF GEMIN5 CMTM8 ARGLU1 AGBL2 ZMAT4 STON2 SNAP47 POM121 JMJD4
GHSR CSMD3 CALU UROS TRUB1 DNAH7 DEPDC1B BCCIP ADPGK ABCF1 RTN3 RNASEH2B DYNLL2 YAE1 XKR9 TMEM74 SUMO3 SERTM1 PCNX4 LACTB2 HTR1E CEP112 URB1 TDP2 MKLN1
LY6K KRABD1 HEATR6 GLCCI1 FAM120B CCT5 ATPSCKMT ACOT13 FAM91A1 CDX1 TRPA1 SLC22A2 SDR42E1 CCDC146 ARAP1 TNIP1 TACO1 PKP1 LRCOL1 UBE2O SYNJ1 NBEA KIF11 ANK3 ABCB10
AANAT TRIQK SELENOS RNLS GPR25 DHRS7 CPQ FAM162A CHD1L CFAP90 ZNF778 WDHD1 SOCS4 SKP2 NUCB2 MFAP3 LMBRD2 FAM114A2 EIF3M CDH13 ARHGEF35 AMHR2 WNT9B SCGN RFXAP
PLSCR1 CSGALNACT1 CHST15 CDC73 SNX32 SLC14A1 PINX1 MATN2 LONP2 HAL FAM20A CPNE6 ABCC11 UBE2Q2 KRT6B GART EEF1AKMT1 CLTA CLDND1 TSEN15 TLE7 SNAPC3 SH3BGR RTP4 MAT2B
LCA5L GML EMC2 SLC25A28 CBR1 CABP7 ANKRD53 ZSCAN5A ZNF595 USPL1 TMED7-TICAM2 TMED7 SRSF2 SND1 SGIP1 RNF19A PPIL1 P4HA3 OPRL1 MRS2 MFSD11 MARS1 LSM11 HMGB1 EID1
EFEMP1 DNAH9 ARHGAP9 RAD54L2 PPP1R3C MYO1B GRPEL2 FBXO43 EIF3CL EIF3C DONSON SLC35B4 RBM12B PPM1D NDFIP1 ANO3 TUBA1A SUCO SCD ITGA4 DMRTA1 CHGB C11orf97 AVPR1A ATP5PO
ANO6 ZNF717 TDG SQOR SLC40A1 SLC13A3 RBM12 PRRT4 PDLIM5 PDK2 IL1R1 CTAGE8 CTAGE4 CLK1 BRIX1 B4GALNT2 SPACA1 PLEKHA1 MAEL M6PR KLRG1 H4C9 GSTO2 CNNM2 ABCC12
ZNF346 UBR4 SP2 PHB1 NEK9 BLVRB TPD52 TBC1D7-LOC100130357 TBC1D7 SLC9A8 PGAP1 GIPC2 DERA CCDC190 BPTF ZNF334 TAF1B SLC6A15 SLC26A4 SHTN1 RAI14 PPP1R8 PHYKPL NT5E NDN
LOC101928764 LCMT2 KY BCAT1 MAPDA ZNF470 ZNF354C USP24 TDRD15 SPDL1 SMAP2 SLF2 GGH DOK4 ZNF540 TRPS1 TMED4 POM121C PIGF PCNA NBPF12 MT1H ME3 L2HGDH DMAC2L
CRIPT CCDC182 BOD1 BLMH ARL9 ZNF782 TMX3 STPG4 SKA1 PRPF40A P2RY6 MTR KIF3A GPHRB DHRS4L2 CCDC102B C10orf88 ACSS3 WWP1 UIMC1 TP63 STARD6 RIMS2 RASSF5 NMD3
NFIA MTX2 INSL6 FTCDNL1 FRG1 C18orf54 ANKRD28 ZNF704 TERF1 TCF24 RAET1G MANBAL HSBP1 HFM1 H3-4 FAM204A DBNDD1 CRCP CRBN C3orf86P C19orf81 ZNF501 SEMA6D S100A11 RRM2B
RGS7 PLD1 PARD3B PALLD OTUD7B MKI67 KCNS1 JPH1 ITGAD GALNT2 AMZ2 ALKAL1 ZNF583 SIMC1 PRR23C PKHD1L1 NT5C3A NKAIN3 MED10 LOC100287896 LMLN LIPT2 KCTD4 DRC9 ESRRG
ZNF460 UCP1 TMEM71 STMN2 SMAD5 SKAP1 SEMA4F RPS6KC1 PRKAR1A PHF20L1 LRRC58 LNPK LIN7A DNAJB3P CSPP1 CHN1 CFTR AGPAT5 ZNF623 ZNF420 SEMA5B REC114 RBM48 PEX1 NMT2
KRTAP2-4 KCNN2 C18orf32 ZNF841 TNPO3 SMPDL3A ROR1 RBBP8 PRKAB2 NME6 MMAA ENTPD7 DGKZ COMMD10 CLTC CLASRP ZNF432 ZNF224 VPS26C TOMM20L SPEF2 SLC25A31 SEPTIN4 NDUFAB1 MTARC1
BAALC ZFP69 WDR35 RIDA RBM7 POP1 PLK4 NOTCH2NLC NLRC5 HACD4 FZD3 C11orf71 ANKRD30BL ADCY8 ZNF530 TMEM50B STXBP5L SLFN11 SLC7A14 RCAN1 HPF1 ESCO1 DR1 DCP1B CDH6
ARMH4 UFL1 SLC25A13 SBSPON PIP4P1 NMU NAA60 MND1 LSM6 KCNAB1 FOLH1 ZBED11 DNAJB6 CCDC172 C9orf152 ABCA5 UNC13C SLC6A7 RPIA POU2AF1 MMS22L HOOK1 ELAVL4 CMSS1 CHRNA10
